Organism: Homo sapiens
Source: Enrichr library GeDiPNet 2023
Set type: genes associated with a disease
Resource: http://gedipnet.bicnirrh.res.in/

Genes (54):
- UGT1A1 (UDP glucuronosyltransferase family 1 member A1)
- ADD3 (adducin 3)
- AP4M1 (adaptor related protein complex 4 subunit mu 1)
- ST3GAL5 (ST3 beta-galactoside alpha-2,3-sialyltransferase 5)
- ATP1A3 (ATPase Na+/K+ transporting subunit alpha 3)
- ATP8A2 (ATPase phospholipid transporting 8A2)
- DCC (DCC netrin 1 receptor)
- ITGA2B (integrin subunit alpha 2b)
- SPAST (spastin)
- SMARCB1 (SWI/SNF related BAF chromatin remodeling complex subunit B1)
- DNAL4 (dynein axonemal light chain 4)
- PROC (protein C, inactivator of coagulation factors Va and VIIIa)
- IDUA (alpha-L-iduronidase)
- SCN4A (sodium voltage-gated channel alpha subunit 4)
- PTPN11 (protein tyrosine phosphatase non-receptor type 11)
- HPGD (15-hydroxyprostaglandin dehydrogenase)
- IDH1 (isocitrate dehydrogenase (NADP(+)) 1)
- VLDLR (very low density lipoprotein receptor)
- MECP2 (methyl-CpG binding protein 2)
- ZNF292 (zinc finger protein 292)
- GPR101 (G protein-coupled receptor 101)
- AUTS2 (activator of transcription and developmental regulator AUTS2)
- AIP (AHR interacting HSP90 co-chaperone)
- PMM2 (phosphomannomutase 2)
- IDH2 (isocitrate dehydrogenase (NADP(+)) 2)
- ITGB3 (integrin subunit beta 3)
- DNASE1L3 (deoxyribonuclease 1L3)
- TUBB2B (tubulin beta 2B class IIb)
- GP1BB (glycoprotein Ib platelet subunit beta)
- ITGA2 (integrin subunit alpha 2)
- RAD51 (RAD51 recombinase)
- PDHA1 (pyruvate dehydrogenase E1 subunit alpha 1)
- AP4S1 (adaptor related protein complex 4 subunit sigma 1)
- CACNA1D (calcium voltage-gated channel subunit alpha1 D)
- MECR (mitochondrial trans-2-enoyl-CoA reductase)
- RNF125 (ring finger protein 125)
- MIPEP (mitochondrial intermediate peptidase)
- POMC (proopiomelanocortin)
- COL4A1 (collagen type IV alpha 1 chain)
- IRF2BPL (interferon regulatory factor 2 binding protein like)
- SPR (sepiapterin reductase)
- GAD1 (glutamate decarboxylase 1)
- CA8 (carbonic anhydrase 8 (inactive))
- OTUD6B (OTU deubiquitinase 6B)
- CTNNB1 (catenin beta 1)
- SLC6A3 (solute carrier family 6 member 3)
- KANK1 (KN motif and ankyrin repeat domains 1)
- TUBB4A (tubulin beta 4A class IVa)
- SLCO2A1 (solute carrier organic anion transporter family member 2A1)
- MED13L (mediator complex subunit 13L)
- NTN1 (netrin 1)
- GP1BA (glycoprotein Ib platelet subunit alpha)
- WDR81 (WD repeat domain 81)
- CD109 (CD109 molecule)

Set: Cerebral Palsy
